Gene set: cic
Species: Homo sapiens
Database: Harmonizome dataset GeneRIF Biological Term Annotations
Description: capicua transcriptional repressor. The protein encoded by this gene is an ortholog of the Drosophila melanogaster capicua gene, and is a member of the high mobility group (HMG)-box superfamily of transcriptional repressors. This protein contains a conserved HMG domain that is involved in DNA binding and nuclear localization, and a conserved C-terminus. Studies suggest that the N-terminal region of this protein interacts with Atxn1 (GeneID:6310), to form a transcription repressor complex, and in vitro studies suggest that polyglutamine-expansion of ATXN1 may alter the repressor activity of this complex. Mutations in this gene have been associated with olidogdendrogliomas (PMID:21817013). In addition, translocation events resulting in gene fusions of this gene with both DUX4 (GeneID:100288687) and FOXO4 (GeneID:4303) have been associated with round cell sarcomas. There are multiple pseudogenes of this gene found on chromosomes 1, 4, 6, 7, 16, 20, and the Y chromosome. Alternative splicing results in multiple transcript variants encoding different isoforms. [provided by RefSeq, Feb 2015] (NCBI Entrez Gene Database, 23152)
Set type: biological term
Association: gene-biological term associations from literature-supported statements describing functions of genes
Measurement: association by literature curation

Genes (11):
CIC, CR1, DUX4L1, FOXA1, FUBP1, IDH1, IDH2, INS, SLC25A1, SP1, ZNF224
